microRNA set: Sunitinib
Species: Homo sapiens
Database: miEAA, SM2miR mature

microRNAs (4):
hsa-miR-10a-5p, hsa-miR-21-5p, hsa-miR-221-3p, hsa-miR-222-3p
